Organism: Mus musculus
Source: miEAA, NPInter mature

microRNAs (14):
- mmu-miR-1198-5p
- mmu-miR-878-3p
- mmu-miR-410-3p
- mmu-miR-1942
- mmu-miR-216a-5p
- mmu-miR-216b-5p
- mmu-miR-683
- mmu-miR-325-3p
- mmu-miR-202-3p
- mmu-miR-24-2-5p
- mmu-miR-466l-3p
- mmu-miR-129-2-3p
- mmu-miR-24-1-5p
- mmu-miR-1188-5p

microRNA set: Chn2
